# notochord cell vacuolation

Organism: Danio rerio
Source: ZFIN single-gene phenotypes, by affected structure or process
Aspect: biological process

The assembly and arrangement of a vacuole within a cell of the notochord.

Genes whose perturbation gives this phenotype (9):
- atp6v0ca (ATPase H+ transporting V0 subunit ca): (decreased process quality) atp6v0ca<hi1207Tg/hi1207Tg> ZDB-PUB-130322-23
- cav1 (caveolin 1): (disrupted) WT + MO3-cav1 ZDB-PUB-070625-10
- vps18 (VPS18 core subunit of CORVET and HOPS complexes): (decreased process quality) vps18<hi2499aTg/hi2499aTg> ZDB-PUB-130322-23
- cltca (clathrin, heavy chain a (Hc)): (decreased process quality) cltca<hi2462Tg/hi2462Tg> ZDB-PUB-130322-23
- atp6v1f (ATPase H+ transporting V1 subunit F): (decreased process quality) atp6v1f<hi1988Tg/hi1988Tg> ZDB-PUB-130322-23
- dstyk (dual serine/threonine and tyrosine protein kinase): (decreased process quality) dstyk<cq75/cq75>; cq77Tg (AB) ZDB-PUB-200128-2
- atp6v1e1b (ATPase H+ transporting V1 subunit E1b): (decreased process quality) atp6v1e1b<hi577aTg/hi577aTg> ZDB-PUB-130322-23
- unm_tku3: (process quality) unm_tku3<tku3> ZDB-PUB-090914-50
- vps11 (VPS11 core subunit of CORVET and HOPS complexes): (decreased process quality) vps11<wsu1/wsu1> ZDB-PUB-130322-23

Identifier: GO:0060036
Parent terms: is a vacuole organization; part of notochord cell development
